Organism: Rattus norvegicus
Source: Gene Ontology annotations
Aspect: biological process
Evidence codes: IMP mutant phenotype

Genes annotated directly (2):
- Hdac4 (histone deacetylase 4): involved in, IMP PMID:21586557
- Hdac2 (histone deacetylase 2): involved in, IMP PMID:21586557

GO term: positive regulation of male mating behavior
Any process that activates or increases the frequency, rate or extent of male mating behavior.
Identifier: GO:1902437
Synonyms: up regulation of male mating behavior; up-regulation of male mating behavior; upregulation of male mating behavior
Parent terms: is a positive regulation of behavior; is a regulation of male mating behavior; is a positive regulation of reproductive process
Regulates: positively regulates male mating behavior
